# negative regulation of vascular wound healing

Organism: Homo sapiens
Source: Gene Ontology annotations
Aspect: biological process
Evidence codes: IBA biological aspect of ancestor; IDA direct assay; IEA electronic annotation; IGI genetic interaction; IMP mutant phenotype; ISS sequence or structural similarity

Any process that decreases the rate, frequency, or extent of blood vessel formation when new vessels emerge from the proliferation of pre-existing blood vessels and contribute to the series of events that restore integrity to damaged vasculature.

Genes annotated directly (7):
- ALOX5 (arachidonate 5-lipoxygenase): involved in, ISS; IEA
- MIR1298 (microRNA 1298): acts upstream of, IMP (occurs in vascular associated smooth muscle cell; part of cellular response to platelet-derived growth factor stimulus) PMID:26025955
- MIR200B (microRNA 200b): acts upstream of, IMP (occurs in microvascular endothelial cell; occurs in dermis) PMID:22499991
- MIR34A (microRNA 34a): involved in, IDA (occurs in vascular associated smooth muscle cell; occurs in aorta) PMID:26493107
- SERPINE1 (serpin family E member 1): involved in, IGI with UniProtKB:P22777 PMID:9386191; IBA
- SLC12A2 (solute carrier family 12 member 2): acts upstream of or within, ISS (occurs in brain)
- TNF (tumor necrosis factor): involved in, IDA (occurs in dermis) PMID:22499991

Complexes and other annotated entities (1):
- hsa-miR-155-5p: involved in, IDA (occurs in blood vessel endothelial cell) PMID:21310411

Identifier: GO:0061044
Parent terms: is a negative regulation of angiogenesis; is a regulation of vascular wound healing; is a negative regulation of wound healing
Regulates: negatively regulates vascular wound healing
